Organism: Homo sapiens
Source: miEAA, HMDD precursor

microRNAs (2):
hsa-mir-494, hsa-mir-320a

microRNA set: Childhood Leukemia
